Organism: Rattus norvegicus
Source: miEAA, GO Annotations indirect mature

microRNAs (1):
rno-miR-30e-5p

microRNA set: norepinephrine-epinephrine-mediated vasodilation involved in regulation of systemic arterial blood pressure (GO:0002025)
